Gene set: anterodorsal nucleus of thalamus
Species: Homo sapiens
Database: Harmonizome dataset Allen Brain Atlas Prenatal Human Brain Tissue Gene Expression Profiles
Set type: tissue
Association: gene-tissue associations by differential expression of gene across tissues
Measurement: gene expression by microarray

High expression (1012):
IZUMO1, FAM209A, FRAS1, ZNF391, CNTN4, ANKRD30BL, FAM238C, CEACAM4, HS3ST1, MPP4, RDH10, BCAT1, ADAMTS18, PLEKHJ1, CUTA, MB, ITIH4, ABHD12B, FAM163A, GRM4, B3GALT4, LGALS14, SLC27A5, CAPZA3, DEPTOR,
NABP1, ARID5B, AKIP1, GPX1P1, COL4A4, SYCE3, NFU1, GNG8, FAM209B, MRPL27, AIG1, SLC22A11, CD5, VTCN1, TIMCCP1, PYCARD, LRTM2, CNTN6, NIPAL1, PADI2, REEP1, LINC00473, IRF5, IFI27L1, LITATS1,
LGALS13, LOC643201, PLA2G12A, NUDT8, MEAF6, HSH2D, CADM1, PRXL2C, LOC728175, BCL2A1, ALK, ZNF114, VEGFC, RAB9B, WNT5B, LOC100287852, PLCH2, TENM2, ICA1, MRPS15, RFTN1, LOC441228, KLLN, OCLN, ARMC9,
LINC02716, BORCS5, RILP, EPHA1, BMP4, GPA33, C10orf95, POLR2I, LRRC49, ALOX5, RHOBTB1, LOC100129935, MRPS31, PLA2G1B, SOD2, ANKRD30BP2, S100A6, UQCC2, LARP6, SDHAF4, TRPM6, LPA, TIMCC, IGSF10, C2CD2L,
PRMT6, COX18, CHI3L2, PLEKHA6, GCK, ZIC5, MATN3, ZFP90, ETS2, HACD1, PROX1, KCNK13, TRAPPC5, ARHGEF17, NTS, RP9P, KLK5, CNTN5, AP3M2, FPR1, NAT14, FBXL13, UQCC5, ACTR3C, TRIM7,
POLE3, AARSD1, LRRIQ3, LOC729722, EPB41L4B, COPS9, TRH, COMMD1, NUDT2, TNNI3, LMX1B, C22orf42, PRKCH, TSTD1, SLC66A1LP, KAAG1, MAN2A1, POU2F1, ELMO3, MYBPC2, BDNF, LOC392145, RWDD2B, CREG1, MAL2,
RABAC1, CCL3L1, LRRN3, ALKAL1, AIFM2, OSBPL11, MEG3, ALDH3A2, RARS2, NQO1, SPATA45, SHC1, ARL16, ERLN, RSRC1, DKK2, ADAT2, SNTG1, SLIRP, ZCCHC17, PDGFA, ZIC4, ZNF774, MEI1, METTL5,
RBKS, LONRF3, EGFL6, AMTN, CLMN, HDDC3, RASSF7, ANXA8, LOC730098, RSPO1, COA3, SHOX2, OAZ3, IL1B, PTPRS, MRPS10, CCL3, PHPT1, INPP5A, PFDN1, AAGAB, M1AP, DNLZ, NAPSA, CHSY1,
MS4A8, TSPAN15, ASB2, ATP5F1EP2, BHLHE41, TSLIG1, BCAT2, TMEM106C, RINL, NOP10, EIF2AK4, MYOT, NTNG1, RETREG1, ADAMTS4, GJC3, SLC6A12, PYDC1, TMEM219, BRMS1L, LSM7, ANK2, UBE2Z, DNAJC19, SLC35B2,
FAM86B1, CCDC167, ZIC1, LHX9, FCGR1A, TMEM26, HSPA1L, PRELID2, LOC388692, BSPRY, SYNPO2, APOC1, HPX, LOC729732, DLL3, PDE5A, DKK4, LINC01590, VPS25, KITLG, C1orf53, CRTAM, TXN, PGAM2, MYL6B,
PTPN3, CXCL2, NUDT22, C2orf15, TMEM51, SERF2, CDKL1, FRS2, SEZ6L, C2CD2, DPY19L2P3, RASL10B, PPOX, IRAK4, MYO16, KLHDC9, GALNT14, LMNTD2, LOC100132062, METTL21A, BOLL, CABS1, ARHGEF16, FAM229B, MRPL22,
DEFA5, SMKR1, NAA38, EXTL3, FBXL15, FBLIM1, MRAP2, GSTP1, CHCHD1, NRTN, C9, PPM1N, ACYP1, DUSP6, SYT15, SQOR, ROMO1, SMAGP, EFCC1, FAM204A, FNDC4, OPRM1, CYP2D7, BHMT2, PRKCD,
DDX59, FAM20A, WNT3, CRYBA2, GGTA1P, ATP6V0B, FAM86B3P, TRAF3IP3, WDR1, CD55, FAM174B, ELOVL7, CCNB3, OLR1, NTAN1, SLC20A2, CTSG, PPP2R3C, FKRP, LOC391722, CDADC1, SLC25A14, SH2D5, MRPL32, UBL5,
FUT1, ANOS1, CTHRC1, NPTXR, PDZD11, TMEM208, SLC25A15, ANTKMT, RGS19, MYC, PTN, SLC25A21-AS1, DMKN, RAB22A, COL26A1, BAD, DUSP22, GABPB2, ZNF57, SLC16A10, MAGEB2, ADRA2B, TDRP, RBX1, RCAN3,
SLITRK6, PPP1R3E, CRYGC, NAGS, IL11, CDS2, CLYBL, OR2K2, TRAF1, CCL5, GFRA3, STIMATE, RELL1, NRN1, MATN1, EML5, TAS2R5, CARD19, NKD1, JAKMIP3, NEDD8, RHEBL1, NXPE1, MYF6, TMEM232,
CLDN3, LYRM4, C2orf92, RIPPLY3, HSD3B7, KLB, LINC00926, RETREG3, PSMG1, TMEM126A, YAF2, ATP10A, NPTX2, CDKL2, TRIM49B, TOM1L1, ZDHHC23, C11orf52, KGD4, TMEM141, TERF1, PMEL, COA1, SCGB1D1, ARL11,
LOC100132240, SPACA9, FLYWCH2, WHAMMP3, TLDC2, APOO, TNFRSF18, TP53TG1, LOC100132705, CPNE9, ATP5F1E, GADD45GIP1, GALNT3, TCEAL8, IFTAP, S100A9, ADGRA1, LYPD6B, ASGR1, LGI4, SLC19A4P, JAML, NME5, AGBL5, C17orf75,
PDZRN4, TRUB1, HACD3, GALT, SPTLC3, LKAAEAR1, PTPRF, TLN2, HAS2, ATG16L2, TMEM25, RSPO4, LINC00623, ITGAX, NDUFB7, TREM2, KLHL12, S100A8, GTF3A, ASCL4, EIF4E, ZMYND10, OPTN, TNN, CCL4,
GJD4, ERC2, PRADC1, SLC44A3, SLC39A8, TDH, SLC22A4, SPATA4, FCGR1BP, PLAAT1, TMC5, BATF, MRPS21, C17orf67, NDUFB8, BFSP1, DRC12, TTN, SELENOV, FOXA1, LOC100129831, ABHD11, PIGP, RYBP, EHBP1L1,
RPP40, OPN1MW, HLA-DMA, INPP4B, FAM124B, CCDC125, SETD9, DHRS4-AS1, DEMA1, PCDH17, MYH7, SEC14L4, CHST1, IZUMO4, SCO2, ZNF473CR, FIS1, KANK3, NRXN1, CHRM2, LRRC39, GREB1, PNPO, GARIN5A, FLJ32790,
GEMIN6, UCP1, LINC01549, XK, SLC7A4, ZNRF2, ABCA17P, TXNDC17, NANP, CLEC18B, STARD10, ABCC13, KCMF1, FLVCR1-DT, MOGAT1, SREK1IP1, ESYT3, EPS8L1, ZDHHC21, PDE6H, BOLA3, SLC41A2, PUSL1, TMEM52, PLEKHA8,
IL7R, KBTBD8, MTMR2, IFI30, RORA, ZFP36, FAM216A, FAM149B1, LGALS16, ZIC3, FNDC5, BRINP3, NAPSB, SLC25A44, TUFT1, TRMU, SLC19A1, SHD, SCN9A, LRRC8E, TFCP2, GOLGA8IP, TCF7L2, ATOX1, SYCE1L,
APOC2, TMEM160, MTRF1L, RAB39B, CD300LF, STRA13, MAPDA, TIPE2, RGPD1, UQCC6, TIMM8B, S1PR2, GAL3ST1, C3orf18, PRAM1, MCUB, HSD17B1, LAMB3, PLPP7, FNIP1, RD3, ANKRD65, CTSC, ERGIC1, B9D1,
CCNDBP1, CALB2, CYP4Z1, SETDB2, TMEM63B, ANXA9, SCIMP, ZNF793, FKBP1B, OSM, DENND2D, EPCIP-AS1, PDGFB, NUDT13, LOC642441, FBXO16, SLC50A1, KDF1, RNF220, VASN, SCGB1D2, DYNLT3, EPHA5-AS1, SDC1, UBE2F,
LAT2, NRG2, FCHSD1, UQCR11, ANXA3, ZFP2, C1QB, RTL9, PLCB4, LCP2, SERPINF1, B3GNT3, EMC3, GGT7, OTULINL, CFAP144P1, RAB2A, NAP1L6P, CERS3, SNHG10, KRTDAP, DACT2, PIAS3, ATG10, DDHD2,
EIF4G2, LOC100134173, CPNE4, CMKLR1, FAM161A, HABP2, S100A12, C11orf24, CMSS1, DAPP1, PPM1J, POM121L8P, NBL1, SMPDL3B, NR3C1, MUSTN1, ZSCAN5B, WNT4, WFDC13, ATP5ME, OVOS1P, MGAT4C, TTC19, PSMB10, DENND1C,
AKAP19, RIPK2, NUDT14, ACSL4, SMOC2, BLVRB, AGBL4, DNAL1, KRTAP5-5, CD2, DZANK1, MTHFS, SRSF12, STIM1, CFAP61, SYCN, ASS1, CYTH4, MYL5, WDFY4, TPMT, FAM241B, IQCH, GUK1, RHAG,
KRT18P55, HOMER2, TMEM114, ZIC2, MSX2P1, LRRC36, ACOT13, PPL, FABP6, GCHFR, PGM2L1, RNF7, TNNI2, MCF2L-AS1, RBMS3, COL14A1, COMTD1, LOC100128979, GUCY2C, TRPM8, ORAI2, PCCA, TP53I3, FOXN3-AS1, IL1RN,
IGSF5, SURF4, DACH2, MYL12B, KRT19, ABCA6, NT5C3B, COX5B, CYP4X1, PRDX5, FFAR2, KIF25, CACHD1, CEACAM21, POLR1F, NLRP12, STARD3NL, RELL2, MIR663AHG, SEPTIN4, SRRM3, KIF17, TPTE2P6, TRIM74, NDUFA11,
HPSE, HRH3, BAGE3, WFDC3, ZFYVE28, TMEM215, LOC100129781, LTC4S, RUSC1-AS1, MYL6, SFTPD, CFAP36, AGRP, BLOC1S2, CD68, GYG2, LILRP2, LOC440084, PHF11, CDR2, GUCA1A, ZNF556, STN1, LRRIQ1, BBS10,
POLR1G, MRNIP, DDI2, CD53, DRC5, LINC01128, ACOXL, COTL1, LOC727916, INTS13, PAGE5, PRCD, LY96, RPGRIP1, OAS2, SLC1A6, FAM47E, CPLANE1, COL18A1, MICOS10, PIP5KL1, KRAS, CHRNB1, SLC13A3, TMC6,
NEK1, POPDC2, JHY, TLR7, NOL3, FAM120A2P, ATP6V1G3, CNPY2, DKK3, SPRING1, KANK2, CCNA1, NECAB2, MUC4, LACC1, TMEM147, DMPK, SIKE1, GAL, SPA17, FLVCR1, PMS2P10, ZP3, PPFIBP1, MATN1-AS1,
TMPRSS4, AVL9, PITX2, SCML4, PPM1K, MCEE, BMP2K, CREB3L3, SLC16A5, FLNC, IGFBP6, C5orf47, FAM133A, LIMK2, ZNF593, TAMM41, BAALC-AS2, PHACTR2, CAPRIN2, LOC100128775, SOCS3, ZNG1E, SNHG20, C12orf71, TTC21A,
REXO2, KCNC2, B3GLCT, STMP1, C4orf33, RNF181, LHFPL6, VDR, PMS2, LPCAT4, SLC2A8, MRPL42P5, C5orf52, COA8, SMCO4, ILDR2, TMIE, SPEF2, PCOLCE, DNAH14, CD8B, JAZF1, TMEM42, DUSP2, NCF1,
MYCNOS, TLCD2, PHB1, AK8, PROCA1, CD5L, INGX, CDR2L, RP9, MTHFD2, ACRBP, ZBTB8OSP1, ZNF285, PNMA2, PCBD1, PPP1R14A, TNFRSF10D, ULK2, DNASE1L2, BMP5, DAPL1, GYPB, MORN5, KCNJ12, C19orf12,
CDH26, MSANTD1, GNA15, SMYD3, NR2C1, UFSP1, URB1-DT, RAB25, HBB, NICOL1, CLUL1, HMOX1, TAFA4, SLC6A13, HACL2, PAGE2B, RHBDF2, BMS1P12, ENTREP3, MNDA, LOC401805, SEMA4G, ARPC5L, TSPAN16, HLA-DPB2,
KRT18, CXCL16, OR2D2, STPG1, FKBP3, FAM182B, CREBL2, PPARA, ZNF471, ST20, ARLN, ROPN1L, IL4I1, WBP1, ARL6IP4, CRYBG2, FAM169A, DZIP3, PAPSS2, LINC00339, PCNX3, ADORA3, FRS3, PLPP2, DNAH12,
LCP1, RAB33B, CEBPB, ANKRD7, LOC375196, OSTF1, FGF10, GNGT1, CXCR2, SDCBP2, PAGE2, MGC45800, C22orf23, DDC, NDUFAF7, BRI3BP, TGM2, PPARG, YTHDF3, SLC37A2, SAMD12, AHI1, PIAS2, ADAMTS16, TMEM14A,
RBP5, ATP8B4, NCEH1, OLIG3, LEF1, CACNA1C, ZP1, SLC66A3, MMD, EPPK1, GPNMB, KDM4D, SPTSSB, STRN, TMEFF2, LYRM2, COL7A1, MTIF2, KDM7A-DT, MYL12A, TAS1R1, COPS4, TSPEAR-AS2, NKD2, GGACT,
RFPL1, FOXD4L3, ACTRT3, CLEC7A, VSIG4, HMOX2, FOXD4L4, CSPG4P2Y, SLC26A10P, LOC100287728, IFFO2, SLC25A10, HES2, GPR155, MFF, RGS6, RNF167, HBD, PPIP5K2, DPYS, PCDHA3, RHBG, ANKRD6, SLC68A1, DEF8,
DSCR8, LY6H, ACRV1, SCARF1, CENPS, RIIAD1, LOC642852, CCDC24, IL37, ANKRD20A13P, SLC7A6, CFAP47

Low expression (577):
VILL, CCDC149, TBC1D2B, WFDC21P, FZD1, ZNF462, NPHP3, TAX1BP3, FUNDC2, PDZD8, RSPH14, GLA, MPHOSPH9, IPO7, UPP2, NMNAT3, MIR9-2HG, SDK1, ABHD17B, CNOT1, FOXO4, SETD5, AATF, SATB1, SH3RF3-AS1,
CDKN1B, CORO2B, CCNB1IP1, CPSF4, RBL2, CDH10, TRMT2B, MN1, HNRNPA2B1, ST13P4, CFLAR, CRTAP, TIMM21, CDC27, FASTKD3, ELL, MOB1A, HYI, SERPING1, ACVR1C, AIM2, TBC1D17, ARID3B, OR7E5P, SLC16A2,
RTL10, G3BP1, PSMD6, TFIP11, DDX3Y, NPM1P39, PLCXD1, ADGRL2, ABCD2, HIBADH, KANSL1L, PCNA, PANK1, PATL1, FGFBP3, HEATR6, SAP30, FIGNL1, ATG2A, SLC16A13, CPLX2, SSR4P1, HNRNPD, ATPAF1, COQ2,
NOP2, VIPAS39, NUDT6, NSMCE3, IDH3A, RCOR3, USP54, HP1BP3, LOC148709, TP53BP2, NUFIP1, PRTFDC1, SPATS2, GRIN2A, ST13P1, RBM17, ZC3H18, WNT7A, TAF5, HS6ST1, SYTL5, DSCAML1, GAS2L1, BAZ1B, ST13P18,
SEMA3A, TGFBRAP1, FOXK2, LINC01102, GOSR1, PALS2, CHST11, ITSN1, SNRPA, CUL1, TTC39B, ZFP69B, LOC401777, HELLS, ZNF773, BIN3, SETD3, XYLT1, MTMR8, IWS1, PLEKHH1, ALDH9A1, EPHA7, IARS2, PCF11,
NOL11, DUSP14, ZNF614, GAD1, LRIG2, HNRNPA1P35, FUS, SAMD4B, RNF103, SMARCA2, HNRNPA1P12, EIF2B1, RAE1, ARFGAP3, HNRNPF, FTCDNL1, SRP68, STX1B, DOK5, TERF2, CYB5R5, EXOC5, ZNF185, ZNF677, MAF1,
EIF2AK3, CEP135, GSE1, BCL9, SEMA3C, UBL7, SAAL1, INPP5B, BCL11B, CTPS2, SFRP1, ARL5B, TET1, RFC3, PCIF1, SGMS1, ADGRG2, LOC728819, LMO4, C22orf15, SLC44A1, LARGE1, HNRNPA1P33, CDC73, DHX40,
CCNG2, GPD1, COG5, TIPIN, AEBP2, RPP30, EFNB2, LIPT1, KPNA1, PSMC5, CERK, ACO1, TMEM177, RPN2, PIK3C2A, PHF21B, IP6K2, MED6, BCL6, ST13, GSTT2, POU6F1, KLF5, UBE3B, FZD2,
CTDSPL, BIRC6, VHL, RAB4B, BMS1P2, IST1, H2BC18, MET, NGDN, CRB1, MACROD1, PARVA, ZC3H4, PELI2, EAPP, SARS1, UBR1, NOVA1, TRIP13, PATZ1, SAC3D1, NCOA1, NVL, C8orf34, SLC39A4,
SELENON, ACTBL2, AKAP13, SLC16A1, PDE8A, PHYHIPL, ST13P2, MMADHC, MTG2, SP7, SPACA1, SORL1, LDB1, TMEM39B, LPL, CASQ1, NCAPG2, GSTM2, UBXN7, ZSCAN25, USP41P, DVL3, EIF2S3, GNB5, GGTLC1,
POU3F1, SKP2, TBC1D31, NFIX, NCOR2, POU3F3, BAIAP2, SDHD, TSKU, CEP68, WFS1, JMY, ZNF207, NF1, TP53INP1, FABP7, CEP131, MCPH1, SSBP2, GALNT2, CYP1B1-AS1, ZNF524, HNRNPA1P60, ILF2, RNF214,
LOC100418883, EXOSC2, RHCG, SDCCAG8, LMF1, H1-10, RNASEH2A, EXOSC9, MRFAP1, VPS11, UNC13B, PITPNB, FLJ30901, PIGM, RPUSD2, MTHFD2L, ISG20L2, DERL3, PRKD1, DNAJA3, AZIN1, ZSCAN18, DENND5B, SLC41A1, SUGT1P3,
SETD7, LRRC8A, UBE2R2, CDH23, KYAT3, AGAP2-AS1, MFHAS1, DAAM2, SKIDA1, EHMT2, THUMPD1, RRN3, BRD7P3, ITPKA, TMEM187, ASCL1, UFL1, ARL4D, ZNF181, ALG13, E2F5, LMNB2, RDH11, SLC32A1, NPPA,
PRDM16-DT, SNRNP200, C14orf93, PA2G4, GSDME, INO80B, GRAMD4, WRAP53, CCDC82, AS3MT, TCP1P3, MIDN, ETV6, ARID1B, NFIB, COIL, LOC100288788, BCL11A, NOL9, SCAF4, INTS6L, CHUK, GTPBP8, HBP1, CENPB,
CNPY3, DVL2, LOC646719, RHBDL1, NPM1, AMOTL2, FUT4, TTC28, VEZT, BAIAP2-DT, GAR1, CHRNA5, ATXN7L3B, TRA2B, EML1, TNPO1, ZNF574, RBM48, CDHR3, GAS2L1P2, POTEM, FAM76B, CYTH2, ZNF26, UTP14A,
IGF2BP2, LINC00900, JUND, SHISA2, SMNDC1, UBR4, FUT7, ID2, BAHD1, ROBO1, GFM1, COPB2, BUB3, NTN4, LOC643387, CAB39, ZNF664, S1PR3, CEP89, TMLHE, KIF22, MAPK14, CDAN1, STC2, CDH4,
C11orf96, WDCP, TMED2, CASP2, FBXL12, ATP5MC2, ZNF467, KRTAP11-1, ADAT3, ZNF496, ZFPL1, AUNIP, SMARCB1, KCNE1, GPR21, IGSF9, ZNF252P, KLF3, NAA50, BCAS2, TEAD2, EIF3E, ALX3, ZNF140, FOXR1,
LTBP3, TOR1AIP1, PIM1, KIAA1217, ODC1, POLA2, POTEKP, SLC25A5, MOGAT2, PCDH8, C6orf141, LENG8, CTTNBP2, ZSWIM5, FOXN3, TXNIP, MVB12A, ANKLE2, PACC1, PPP1R15B, SPATA22, BMP7, TAS2R20, SEMA3B, GAS1,
TUBGCP3, PHF14, ZSCAN22, DYM, RPS6KA3, COPZ1, PC, LINC00334, ISLR2, DIAPH2, EDA, WRNIP1, DUSP11, LGALS2, CTAG2, CTBP2P5, SPR, ELL2, HDGF, BID, CDV3, UGT2A1, ITCH, CLK3, SF3A1,
DIS3, TLE3, SGCB, HMGN2P46, UBE2QL1, KIF20A, XRN2, LETMD1, BRD3, R3HDML, METTL3, FAM217B, DDX47, RBM26, LOC391334, LOC100131532, ZNF232, MRPS30, H2BC21, CNDP2, SHCBP1, LPIN3, MYCBPAP, SLC22A14, FST,
HNRNPK, CPSF6, ERICH1, PABPC3, KAT8, TICAM2, PANK4, RBM23, SH3PXD2A, MOSPD2, GPR107, FBLN1, ZNF711, KDM6A, IGLL3P, CFHR1, FBH1, SIGIRR, NKAIN3, LOC114224, HS2ST1, IL10RB, IARS1, PLGLB2, EEF2,
CCNH, HNRNPA1, STARD7, ADGRD2, SMC3, CSNK2B, ZNF184, GGTLC2, LTBP2, LOC440181, CYP2U1, LOC344382, GTF3C4, KIZ, PSMB2, RBPJ, RTF1, ZKSCAN4, ST18, PID1, CEP152, BCAR3, SNAPC5, TMCC3, MED14,
ZNF106, TBC1D22A-AS1, PHLDA2, GOLGA7, RGS21, XRCC6P5, CHCHD3, LOC400750, FOXD1, FZD5, GANC, ZRANB1, XPOT, ATF1, PPP2R3A, ITPRIPL1, CSTF1, LOC646513, LRRC37A17P, ACTR1B, CTC1, ADPRM, ZNF385D, CNBP, IGLL1,
STX5, ARID4B
